GO term: positive regulation of myelination
Species: Danio rerio
Database: Gene Ontology annotations
Description: Any process that activates or increases the frequency, rate or extent of the formation of a myelin sheath around nerve axons.
Identifier: GO:0031643
Synonyms: up regulation of myelination; up-regulation of myelination; upregulation of myelination
Parent terms: is a regulation of myelination; is a positive regulation of nervous system process; is a positive regulation of cellular process
Regulates: positively regulates myelination
Aspect: biological process
Evidence codes: IBA biological aspect of ancestor; IMP mutant phenotype; ISS sequence or structural similarity

Genes annotated directly (6):
- tenm4 (teneurin transmembrane protein 4): involved in, ISS
- myrf (myelin regulatory factor): acts upstream of or within, IMP PMID:34544838
- rnf10 (ring finger protein 10): involved in, IBA
- abcd1 (ATP binding cassette subfamily D member 1): acts upstream of or within, IMP PMID:28911205 | involved in, IMP PMID:28911205
- mtor (mechanistic target of rapamycin kinase): acts upstream of or within, IMP PMID:26538655
- znf16l (zinc finger protein 16 like): involved in, IMP PMID:26459222
